Factor: TRIB3 (tribbles pseudokinase 3)
Organism: Homo sapiens
Source: ChIP-Atlas target genes
Method: ChIP-seq peaks within 1 kb of the transcription start site, averaged over public experiments; at most 1,000 genes are listed

Genes ranked by mean peak score (1000):
TRIB3, DDIT4, CHN2, TMEM9, MTHFD2, ASNS, PCK2, NRL, FUT5, TAF15, SH2B3, SLC7A11, GPT2, STK40, GZF1, PSAT1, STC2, ANXA4, AAK1, VLDLR, CLGN, SESN2, EIF2S2, SLC3A2, YARS1,
S100PBP, PHGDH, SLC1A5, EIF4EBP1, THOC6, HCFC1R1, NPAS4, DYNC2LI1, AXDND1, EIF1, INHBE, LARS1, PDAP1, BUD31, PPARGC1A, ANGPTL8, TXNDC12, BTF3L4, FGL1, ISL2, SHMT2, FRRS1L, SRC, TSEN15, PRNP,
CBX4, PREPL, CAMKMT, BRCA1, KCNMB3, GFOD1, JMY, CSTA, ANP32B, EPRS1, SIAH1, HSPA9, GORASP2, SREBF1, TCF3, DDIT3, MICALL1, MANSC1, SH3BP2, IARS1, HAUS6, SZT2, MED8, GOT1, TANK,
SRI, UGT2B4, ARHGEF10L, UTP14C, NCOA7, TNFRSF10B, ACSL1, SH3BGR, PPP1R15B, GARS1, AJUBA, PPP1R12B, NFE2L2, XPOT, CPVL, ADGRG3, CARS1, SLC38A1, S100P, ZNF566, HERPUD1, FBXO11, FUT1, FGF21, PACSIN2,
LMO4, AIG1, DNAJC10, CHMP4C, EFR3A, TIMP4, EPS15, CEP120, LAX1, TM2D2, ADAM9, TBL1X, MARS1, ARHGAP9, PLEKHH3, P4HB, SLC6A9, ATG9A, ANKZF1, PYCR1, ARL14EPL, KDM6B, WDR25, WARS1, SARS1,
ALDH2, TES, PKDCC, SIX5, KLHDC7B, AKR1C1, AKR1C2, APOA2, PTPDC1, BEST1, NHSL1, NIBAN1, SEPHS2, TARS1, KNL1, ITPRIP, ETFDH, C4orf46, SLC45A4, MREG, CTH, SLC38A2, ATF3, RPS13, TMEM140,
CCL20, ALPK2, TMX4, CALCOCO2, HDAC5, TRAPPC12, JAML, RYK, H2AZ2, BCAT1, ALPK1, HEPACAM, GTPBP2, HLCS, RACK1, SLC26A4, MGAT4A, ERP29, ZNF460, LRIF1, EIF2S3, LARP1, LOX, PRR13, RHOQ,
ATP6V1E2, LCN2, UBB, MTHFD1L, CNOT12, OGFOD2, PHF14, C5, DST, DDX19B, AARS1, WDR6, SH2D6, PROSER3, HSPB6, NSMCE3, ZBTB38, TTC31, HSPA13, TRA2A, COXFA4L2, RSL24D1, GRB10, UCHL5, RO60,
LRRFIP1, FNDC4, WDR43, CHRNA9, UBQLN1, TRUB1, TMEM116, ZNF821, MIA2, AP1AR, SLC7A9, PYROXD1, NARS1, ZBED3, CCDC171, GCKR, MIDEAS, TMEM268, AP2B1, NDC80, METTL4, IL23A, GLTPD2, TMEM267, GGH,
COL16A1, UBAP1, MAL2, SLC39A14, EXOSC8, CFAP92, TSPAN1, PIK3R3, ZFP69B, CYTH1, RCN1, JDP2, AXL, BLTP3A, SLC1A4, PALMD, ST6GAL1, COQ5, TIMM44, GATA4, TIGD2, NUDCD3, RCL1, CLCN3, TSC2,
NTHL1, ASPA, PTPN4, FBXO48, FBXO40, CDC42BPA, APLF, CCDC9, MON1A, OSBPL6, GDF15, CDT1, XBP1, APOL6, RGMB, ATF6, B4GALNT3, ATP6V0D2, RPA3, EDF1, NUP85, DOC2B, CC2D1A, BRME1, KRTAP2-3,
GSPT1, MOCOS, MRPL35, MCTS1, ZNF674, RAN, A2M, ZNF354B, INPP5B, RP9, BLCAP, ARL14EP, FKBP9, CCDC28A, SECISBP2, AKAP7, SNX21, SART3, ISCU, ASGR2, SERPINF1, LY96, FITM2, DNAJA3, ZNF268,
PPCDC, TRMT11, APOC3, SERINC3, KDM4A, GHITM, TLCD2, SH3KBP1, PIWIL2, CTNNA1, LRRC56, HRAS, CACUL1, CLPB, GPR83, CCDC90B, VEGFA, UTP6, SOX6, IL1RN, ARHGAP45, RDH11, ASXL2, KDM3A, SCYL2,
PRSS8, DEPDC4, CCDC174, TSKU, LUC7L2, REEP4, FDXR, SGCG, TUBE1, FAM229B, CREB3L3, SCNM1, LYSMD1, CHD2, LOC100129484, MTRNR2L2, SPATA2, NFU1, GANAB, SLC49A4, HSPBAP1, C6orf132, PAM16, FBXO44, FBXO2,
RNF145, SGTA, OPLAH, NOS2, H2AZ1, RHBDD1, SMPDL3B, TM4SF20, SARDH, EIF5A2, MBNL1, H4C15, H4C14, MOK, PCBP2, VTN, SARM1, MAGOH, SLC16A13, ENOSF1, OGT, CCDC59, DDC, MAP2K6, PSD3,
ADGRF4, MTUS1, SLC7A1, F7, ZNHIT2, CLCN5, SH3GLB2, KLHL15, MEX3C, ZNF546, GOLGA6L2, CLIC4, ZFYVE1, COMMD2, HK1, SLC7A5, PSMD9, HPD, FGD4, SOX4, IFRD1, AZGP1, DEPDC5, ARSB, DYNLT4,
BTBD19, AP5Z1, KIF3C, CHLSN, TRMT44, ACOX3, VPS45, PDE1A, POLI, ASB15, SOD1, RNF114, KRTAP2-4, ITPK1, CYP19A1, FGG, DTNB, TSN, PHPT1, TREM1, CELF1, PGS1, GRPEL2, EFCAB10, LOC102724560,
CBS, RAD54B, HAX1, VNN3P, DNAJC3, PDCD4, GSDME, EXOC3L4, GLUD1, PKIB, C5AR1, BZW2, SAP30BP, RECQL5, IRF2, CCDC198, ERICH2, ZHX3, HSH2D, TSPYL4, RDH12, DSE, CARD9, SOS2, CEP164,
NOD2, AHSG, SLC33A1, ELMO1, BCAS2, MRPS15, LONRF3, AGT, TMEM250, SH2D3C, ATG7, ADM2, SERPINB6, ZBTB10, CFAP107, RFX7, XKR7, SUMF2, SMARCAL1, RPL34, ANKRD29, ZCCHC8, LRRC75B, SOCS2, LIMK2,
IFI35, GDPD1, MRPL45, DPM1, PAWR, DDX21, UCHL3, COMMD6, TXNRD1, CEBPG, CNOT2, ABI1, RCAN1, LMTK3, SSBP1, C11orf58, FUT3, SRPRB, C18orf32, PHKA1, LTN1, CHD1, ZNF155, URGCP, UBE2D4,
IDH1, DDX41, MGMT, PHB2, ARSG, RAB27A, CEMP1, ZNF547, TRAPPC2B, RSU1, MXI1, DESI2, LTA4H, ADAR, AIRIM, SKIDA1, AKR1C3, RTN4, SLC25A15, WRAP53, TP53, ME2, F2, SEC22B, DTX2,
IRGM, CENPH, FAM193B, SYBU, SPATA1, GNG5, CPLX2, PLIN1, CAAP1, POC1A, LAMP3, ABCG1, VMAC, NDUFA11, NBR1, ARMC12, REP15, HNMT, BFSP1, SH3BP4, EXOC6B, SDR39U1, PATJ, VPS4B, WHR1,
DXO, VGLL4, FAM13B, ARHGAP28, NR5A2, ACYP2, MAFG, IFIT3, RFFL, MICOS13, HSD11B1L, GPATCH8, DCDC2, APOLD1, ZNF414, OR2A42, ILF3, TBC1D9, LGALS3BP, MAP7D2, RPS27, HK2, RPIA, UBA5, NFKBIZ,
SKA1, MTIF3, CWC22, SETD9, IPO11, ECI1, COL7A1, MRPS30, GPN1, CCDC121, ALG13, PLAAT5, RRM2B, RPL6, PTPN11, GREB1, RAB17, WDR90, MDM4, TSPAN31, SNX3, TYW1B, IL31RA, ZNF486, ST3GAL2,
EZH2, ZNF724, AGA, CA13, OPN3, CHML, HCAR3, ZFP36L1, DCUN1D5, SPATS2L, CLPTM1, PLPP1, SF3B5, GDAP1, COG1, SLC9B1, PRKCZ, DDR2, SERPINA3, PNN, OSGIN2, SOCS7, MINPP1, HSPBP1, ZBTB21,
IGF2BP2, TEX22, AGXT, EFHD1, TRMO, RXFP4, XPNPEP2, FANCI, CLCN4, LOC100421372, KIFC3, HSPA14, GGT1, CRCP, CDNF, SCLT1, C4orf33, ATP6V0A2, XRCC1, SLC51A, PINLYP, GSK3A, CENPW, TOE1, PITPNA,
MUTYH, KIAA0232, SOS1, DBNDD1, CNIH1, USP37, CNOT9, SPX, CYREN, TRIM56, ARID5B, TMBIM1, SULT1A4, SULT1A3, PSMB5, CCDC77, URB1, AGTRAP, ATG2A, ZNF565, ZNF146, FAM167A, ADRA1A, TNFRSF9, CAMK2D,
C3orf86P, DAGLB, ELOC, SLC4A2, SLC35A5, SGPL1, PNPLA2, KATNB1, CDK5, BTRC, ATG3, GALM, CDCA8, TMPRSS3, GJB6, ARMC5, SIKE1, COQ7, UGT2B10, RPTOR, KLHL10, SUPT7L, SLC4A1AP, LGALSL, DOP1B,
SLC39A3, PAFAH2, TACC2, RPRD2, PARD6A, MKLN1, KLHL12, ACD, PKHD1L1, GPT, TMX2, MED19, GLYATL1, UGT2B11, NADK2, FOXP1, YTHDF1, SNX13, SPRY1, RUBCNL, GRK3, ZFAND3, SEH1L, ACTR1B, RPL31,
TTC39B, KPNB1, H2AB3, H2AB2, H2AB1, C1GALT1C1, APOL3, CSDE1, ZNF562, NOAZFP, KMT5A, HIC2, MUS81, FAAH2, TMEM160, C4BPB, ADAP1, NDUFAF5, ESF1, DYNLT3, SPATA31G1, RHEBL1, YWHAB, ECPAS, LYPLAL1,
MIEF1, IL21R, CLPX, RPL13A, RGL1, ARPC5, SYNJ2BP-COX16, SYNJ2BP, TAF3, GRB14, N4BP2L2, HINT2, TPD52L2, TRAPPC14, ALG9, TMEM68, TGS1, SLC31A1, SERPINB8, APOB, IMMT, UBE2J1, MRPL54, GART, APBA3,
SNRPN, SNX27, OBI1, UIMC1, PDE8A, CLPP, ZNF415, HIPK1, PMM1, CHPT1, SLC7A6, PCNX1, MFAP3L, PIKFYVE, PRSS3, MST1L, FILIP1L, CMSS1, SUMO1, KLHL11, GCK, RHBDD2, SAA4, TXNDC11, SPRR2D,
FNBP4, TUBGCP3, MFAP4, COL21A1, UBR4, TMEM154, RBBP5, EIF3CL, EIF3C, COX8A, TMEM120A, C19orf48P, C22orf31, IQGAP3, CIRBP, AMN1, GALNT11, CLIP1, SNX17, SELENOP, EIF2B4, AGR2, PLA2G2E, KRTAP7-1, SHOC2,
CLASP2, BBIP1, SNX12, SEC16B, CNOT1, CCL16, ADIPOR1, WDR46, TBC1D19, PFDN6, ATXN2, MASP2, MGST2, ZNF587, TMEM106B, RASGRP2, MITF, HAT1, PLRG1, MROH6, EDA2R, TMED2, SRSF7, RNASEH1, BDKRB2,
MAP1B, IL33R, FAAP20, HPR, HES4, TMED4, SPNS3, UBR3, TMEM217, TBC1D22B, HSD17B11, ULBP1, PYCR2, TEX12, RPLP0, FN1, BMS1, YIPF4, FKBP15, TAX1BP1, RFXAP, TBC1D22A, GATB, FDXACB1, CFAP68,
ARHGAP24, MPP2, CPSF4L, TMPPE, GLB1, KBTBD6, HYOU1, ETV4, SDHB, QNG1, TMEM222, PCGF6, MAP2K7, TMED5, EIF4EBP3, CCDC18, ANKRD1, NUP58, MEIS2, MDP1, ARIH2, SHANK2, TRIM31, CNOT6L, TDP2,
ACOT13, SOAT1, UHRF2, STRIP1, RAB11FIP1, HBS1L, DHRS7, H4C4, DEMA1, PLEKHG5, PGM2L1, ZNF571, ZNF540, SLC23A2, GRHL1, DRAM1, TSPYL2, TRAPPC6A, HRK, FAM204A, DGKD, C8A, BLOC1S3, BCL2A1, TRPC4AP,
POLD3, PIP5K1C, NECAP1, MISP3, ZNF140, PTMS, PAK6, NQO2, PPID, FAM219B, ZFP37, PFAS, NOP53, CNIH4, ANKMY2, SPATA6L, PLPP6, PCCB, DLD, CPSF6, ARL6IP5, SERPINA6, MYO1A, HDDC3, ARHGEF7,
XRN2, TACC1, STX4, SH3D19, PLA2G12A, LDHA, PLK3, HAL, PMAIP1, MRPS18B, LRP10, KRT23, ARNT, ANXA7, SPP1, GPR137, FRA10AC1, ZNF512B, SEPHS1, SAXO2, ITGB3BP, ENPP3, EFL1, EFCAB7, CGNL1,
TMEM102, IL6R, BUB1B, DRC8, SLC22A11, PRAP1, SEC22A, RBM47, RBM25, GOLGA6L3P, CARD14, SKP1, RABGAP1, METTL1, EEF1AKMT3, CALCRL, BEND6, PGLYRP2, MKRN2, IL20RB, DUS4L-BCAP29, DUS4L, COG5, SLF2, REV3L
